Organism: Homo sapiens
Source: Harmonizome dataset DepMap CRISPR Gene Dependency
Set type: cell line
Association: gene-cell line associations by sensitivity of cell line to gene knockdown
Measurement: relative cell proliferation

Genes (219):
P2RX6, VPREB1, TNFSF10, ARVCF, GOLGA7, AIFM3, PAK6, ASB11, GJD2, SEPTIN5, TPPP, PKN3, ZCCHC7, PPM1F, LZTR1, SYAP1, SLC2A4, PRODH, CES1, CD69, BPIFB1, OTULINL, USP32, NHS, KLF7,
ZNF74, DNAH5, MPPE1, PIP5KL1, CHRM5, SPTAN1, HAVCR1, CKLF, CTNNA1, TENT4B, RTL10, FAM120A, CCDC116, KLHL3, TUBA8, SLC16A2, TMPRSS2, C15orf62, CLEC18B, CLDN5, GP1BB, CLTCL1, HIC2, STARD9, RTN4R,
CMSS1, CLEC18A, EDF1, TRIM69, DGCR6, CHAC1, ZNF45, PDS5B, DOCK5, GLDN, FAM53A, ATP2B3, RALY, TGM5, TEAD3, ZSCAN1, GOLGA2, ADGRE3, FNIP1, TMCO5A, LRRC15, RIN2, AQP9, SDF2L1, CCDC180,
SCAND1, PATL2, CALCA, NOD1, SLC66A1, PLA2G4F, SLC38A12, ZSCAN29, ATXN7L2, ODR4, LCN6, CAPN3, TCF7L1, YPEL1, C1orf74, BBLN, HPCA, EPB42, PLA2G4E, UBE2G1, ANKRD33B, CLDN16, FLCN, CYTH4, MEFV,
PDCD6, AMER2, TET2, IL17RA, VEGFD, RIMBP3, ZNF276, C22orf39, OR7D4, GANC, USP21, GPRIN1, COMT, PROP1, KRT28, HEATR6, CA7, TRMT2A, PNMA8B, P2RY6, SRC, ZNF333, ZFP3, FBLN5, GAB1,
LRRC14B, NACC1, EGLN1, SPG21, UPF3A, GPR19, ERBB2, CDH17, MUC20, FASN, BCL2L13, FBP2, IFNA2, NXPH3, DUOX2, ACACA, ZDHHC11, TRAPPC9, RAD23A, CFAP61, PIR, ARID3C, NEK6, ERBB3, SCGB1D1,
MARK2, CFAP90, ACOXL, DPPA5, ASB13, DIS3L, GJC3, IQCF3, SPTBN5, OIT3, AVP, SEMA5B, DGCR6L, SEPTIN4, SREBF1, PPARGC1B, IRF2, NEDD9, MYO1A, CRTAC1, FSTL4, CDK5RAP3, SCMH1, PCDHA7, SRL,
PRAMEF12, CYB5B, BAHD1, CDSN, SSR4, GFAP, DENND10, VPS39, IFT46, RCOR1, GTF3C6, C3orf38, APOD, C1QTNF9, EIF4ENIF1, ATP6V0E1, GLMN, FBXO43, PBX2, NEK9, CCL27, XXYLT1, SLC34A3, CCDC14, NTAN1,
SQOR, TMEM52B, MAPK15, CNTFR, CERCAM, SERP2, KASH5, SGCA, VPS4A, ZNF80, FSIP1, HRH4, GPM6B, RTL9, FAM171A2, RRAS2, SOX15, CR1L, RETN

Set: HSC5
Cutaneous Squamous Cell Carcinoma cell line (Cancer Dependency Map)
Link: https://depmap.org/portal/cell_line/ACH-001524
